MP:0008294 abnormal adrenal gland zona fasciculata morphology
Mus musculus, Enrichr library MGI Mammalian Phenotype 2017

Set type: genes associated with a phenotype

Genes (13):
B4galt1, Mc2r, Ntrk2, Nr3c1, Crh, Cyp11a1, Pomc, Drd2, Nnt, Cyp11b1, Abcd1, Pdpk1, Pbx1
